single base insertion or deletion binding
Saccharomyces cerevisiae S288C, Gene Ontology annotations

Binding to a double-stranded DNA region containing a single base insertion or deletion.

Identifier: GO:0032138
Parent terms: is a DNA insertion or deletion binding
Aspect: molecular function
Evidence codes: IDA direct assay; IMP mutant phenotype

Genes annotated directly (2):
- MSH2 (mismatch repair ATPase MSH2): contributes to, IDA PMID:8816473; IMP PMID:9111312
- MSH6 (mismatch repair ATPase MSH6): contributes to, IMP PMID:10347163; IDA PMID:8816473
